Gene list: LINC02251
Species: Homo sapiens
Database: Enrichr library lncHUB lncRNA Co-Expression
Set type: genes whose expression correlates most with the named gene across public RNA-seq samples
Resource: https://amp.pharm.mssm.edu/lnchub/

Genes (100):
- AFDN (afadin, adherens junction formation factor)
- AP1S2 (adaptor related protein complex 1 subunit sigma 2)
- ARHGEF40 (Rho guanine nucleotide exchange factor 40)
- ARRDC4 (arrestin domain containing 4)
- B3GALT1 (beta-1,3-galactosyltransferase 1)
- BMP8B (bone morphogenetic protein 8b)
- CDH19 (cadherin 19)
- CEP43 (centrosomal protein 43)
- CHAD (chondroadherin)
- CSPG4 (chondroitin sulfate proteoglycan 4)
- CTXND1 (cortexin domain containing 1)
- CYTH3 (cytohesin 3)
- DAGLA (diacylglycerol lipase alpha)
- DSTYK (dual serine/threonine and tyrosine protein kinase)
- EDNRB (endothelin receptor type B)
- ERBB3 (erb-b2 receptor tyrosine kinase 3)
- ETV5 (ETS variant transcription factor 5)
- EXOC4 (exocyst complex component 4)
- F2R (coagulation factor II thrombin receptor)
- FAM78B (family with sequence similarity 78 member B)
- FARP2 (FERM, ARH/RhoGEF and pleckstrin domain protein 2)
- FBXO7 (F-box protein 7)
- FCRLA (Fc receptor like A)
- FMN1 (formin 1)
- FOXD3 (forkhead box D3)
- GAL3ST4 (galactose-3-O-sulfotransferase 4)
- GIT2 (GIT ArfGAP 2)
- GNG7 (G protein subunit gamma 7)
- GPR155 (G protein-coupled receptor 155)
- HMCN1 (hemicentin 1)
- HPS5 (HPS5 biogenesis of lysosomal organelles complex 2 subunit 2)
- IGSF11 (immunoglobulin superfamily member 11)
- ITIH5 (inter-alpha-trypsin inhibitor heavy chain 5)
- ITIH6 (inter-alpha-trypsin inhibitor heavy chain family member 6)
- KCTD15 (potassium channel tetramerization domain containing 15)
- KIAA1755 (KIAA1755)
- KIF25 (kinesin family member 25)
- LEF1 (lymphoid enhancer binding factor 1)
- LGI4 (leucine rich repeat LGI family member 4)
- LRRC28 (leucine rich repeat containing 28)
- LZTS1 (leucine zipper tumor suppressor 1)
- MCAM (melanoma cell adhesion molecule)
- MCHR1 (melanin concentrating hormone receptor 1)
- MIA (MIA SH3 domain containing)
- MIA-RAB4B (MIA-RAB4B readthrough (NMD candidate))
- MICAL3 (microtubule associated monooxygenase, calponin and LIM domain containing 3)
- MINAR1 (membrane integral NOTCH2 associated receptor 1)
- MOK (MOK protein kinase)
- MPC1 (mitochondrial pyruvate carrier 1)
- NCK2 (NCK adaptor protein 2)
- NES (nestin)
- NFATC2 (nuclear factor of activated T cells 2)
- NGFR (nerve growth factor receptor)
- OR2V2 (olfactory receptor family 2 subfamily V member 2)
- PAX3 (paired box 3)
- PCMTD2 (protein-L-isoaspartate (D-aspartate) O-methyltransferase domain containing 2)
- PHACTR1 (phosphatase and actin regulator 1)
- PHGDH (phosphoglycerate dehydrogenase)
- PHLPP1 (PH domain and leucine rich repeat protein phosphatase 1)
- PIGY (phosphatidylinositol glycan anchor biosynthesis class Y)
- PLEKHA4 (pleckstrin homology domain containing A4)
- PLOD3 (procollagen-lysine,2-oxoglutarate 5-dioxygenase 3)
- PMP22 (peripheral myelin protein 22)
- PPEF1 (protein phosphatase with EF-hand domain 1)
- PPT2 (palmitoyl-protein thioesterase 2)
- PRKG2 (protein kinase cGMP-dependent 2)
- PYURF (PIGY upstream open reading frame)
- RNF157 (ring finger protein 157)
- ROPN1 (rhophilin associated tail protein 1)
- ROPN1B (rhophilin associated tail protein 1B)
- RPS6KA2 (ribosomal protein S6 kinase A2)
- RXRG (retinoid X receptor gamma)
- S100B (S100 calcium binding protein B)
- SERPINE2 (serpin family E member 2)
- SFT2D1 (SFT2 domain containing 1)
- SH3TC2 (SH3 domain and tetratricopeptide repeats 2)
- SHC4 (SHC adaptor protein 4)
- SLC24A5 (solute carrier family 24 member 5)
- SLC35B4 (solute carrier family 35 member B4)
- SLITRK2 (SLIT and NTRK like family member 2)
- SMCP (sperm mitochondria associated cysteine rich protein)
- SOX10 (SRY-box transcription factor 10)
- SOX5 (SRY-box transcription factor 5)
- SPATA9 (spermatogenesis associated 9)
- SPRED1 (sprouty related EVH1 domain containing 1)
- SPRY2 (sprouty RTK signaling antagonist 2)
- SPRY4 (sprouty RTK signaling antagonist 4)
- SRGAP2 (SLIT-ROBO Rho GTPase activating protein 2)
- ST3GAL6 (ST3 beta-galactoside alpha-2,3-sialyltransferase 6)
- ST8SIA1 (ST8 alpha-N-acetyl-neuraminide alpha-2,8-sialyltransferase 1)
- STEAP1B (STEAP family member 1B)
- STX7 (syntaxin 7)
- SYT6 (synaptotagmin 6)
- TCHP (trichoplein keratin filament binding)
- TRIB2 (tribbles pseudokinase 2)
- TRIM51 (tripartite motif-containing 51)
- TTC23 (tetratricopeptide repeat domain 23)
- UBL3 (ubiquitin like 3)
- ZC3H13 (zinc finger CCCH-type containing 13)
- ZNF697 (zinc finger protein 697)
